# zygote

Organism: Homo sapiens
Source: Harmonizome dataset TISSUES Text-mining Tissue Protein Expression Evidence Scores
Set type: tissue
Association: protein-tissue associations from automated text-mining of biomedical literature
Measurement: association by text-mining

Diploid cell resulting from the fusion of male and female gametes at fertilization. (BRENDA Tissue and Enzyme Source Ontology, BTO_0000854)

Genes (3050):
ZAR1L, TET3, TSPO, MAST4, EPGN, CD79A, ZAR1, HSPA4, TLE6, CD4, H3-3B, H3-3A, ALB, TMEM132D, PFN4, H3-7, SLC2A3, PFN2, PFN1, RHBDL1, ISM2, CD99, TPI1, MPHOSPH8, POU5F1,
NPS, CDX2, DDX6, NANOG, IZUMO1, TUBA1A, H4C3, H4C2, H4C1, H4C6, H4C5, H4C4, H4C12, H4C11, H4C9, H4C8, H4C15, H4C14, H4C13, H4C16, MEI1, DNMT3L, POU5F1B, DNMT1, WDR55,
GPI, SP140, MIOX, DYRK1A, TDG, PRM1, CALM3, CALM2, CALM1, H2AZ1, SUCO, UBE2D3, CEMP1, DPPA3, IGF2, ADAM2, CDK1, NEK4, RPS6, KHDRBS2, DCP1A, TSSC4, PHLDA2, ALPP, GNRH1,
LEAP2, CHRFAM7A, TNFSF15, TMEM131, PARD6B, ISM1, SPATC1, HSPA1B, ALPG, ALPL, DHFR, IGF2R, ACTB, CCDC86, ZFP57, ALLC, CD9, ACTG1, DPPA4, NPM2, PCLAF, DPPA2, CSN1S1, TOX4, SMR3B,
MBD3L1, MIXL1, DDX19B, STAB2, UAP1, INS, STK40, ZFP1, TET1, CPEB2, DCTN1, BAG5, MBD3L2, TIMELESS, TXNDC8, MLF2, RNF2, IFI30, ATP5F1A, NNAT, TEX101, KRT83, GHITM, H1-9P, PHC1,
DNMT3A, PLCZ1, PRM2, FRY, PARD6A, LITAF, RUNX1T1, IGF1, DNMT3B, PNISR, SLC2A1, LGALS4, CNKSR2, RPS6KB1, SURF6, BICC1, ZP3, AGPS, PRDM14, RING1, SOD2, SPPL2C, NLRP5, ACAA1, EGLN1,
CHIC2, GLB1, ACP3, PEG3, GGT1, IGHV3-30, USP9X, SNTG2, TET2, SF3A2, DNTT, TRIM71, USP29, TP73, CPEB1, MIF4GD, PADI6, DBI, NNT, PIWIL1, ELP4, MKRN3, HSPA1A, RNASE1, KDM4D,
HSFX2, HSFX1, RIMS1, CEP135, MTF2, NGDN, FST, DECR1, MSH6, NR1I2, TFAP2C, CLNK, CDC20, CSH2, BIRC8, CANT1, AQP3, NPB, CAT, SPIN1, PIWIL2, GABRB1, PORCN, LCK, CSH1,
EZH2, RGMB, POLRMT, IFITM2, FYN, CPEB3, MCM8, AMFR, LSM14A, CKM, FBXO43, AURKB, NAP1L5, ACP1, NDUFAB1, DCAF1, TRIM37, SMC3, ANPEP, PTER, FBLL1, ASPN, PSG1, BAX, CPEB4,
ESCO1, LEMD1, CATSPER1, SSX1, DCP2, CENPB, CNTLN, EXO1, SENP3, GPS1, SUV39H2, MTBP, DDC, SRY, EOMES, KDM1B, LAP3, GAPDH, CDH1, CRISP1, CDK10, LDHA, CRB3, HLA-G, SOX14,
NAP1L4, IRAG2, KPNB1, BTF3, DNM1, PTBP1, H1-8, VWF, UBC, LPO, CRYGC, ELP3, CCNB2, EIF4A1, ZSCAN4, MMUT, SERPINB1, EIF3M, BLOC1S2, NAALAD2, RXFP2, RPS27A, ZFY, COIL, INSR,
GJA1, MSI2, CSF2RB, EIF4B, ALG1, EHMT2, SUV39H1, NCBP3, TGFB1, EIF4E, ATP13A1, GCNT4, PGM1, DDX3X, CALR, TENT2, PUM2, CCNB1, PARN, DGKQ, CR1, EIF4G1, UBB, SLC16A3, HIRA,
SLC2A5, SSRP1, METTL13, CLGN, CENPA, BUB1, RPA1, KLF4, EED, AKAP8, HSP90AA1, PRMT1, POLI, BMP4, PCNT, DNAH8, BCL2L10, PRNT, GCM1, TXN, TTC34, NPFFR2, NDC1, F2R, MECP2,
TOP2B, RNPEP, FN1, OTUB1, BBX, BCL2L1, CETN1, FLII, EDF1, FMNL1, GBP2, TF, DSE, MYSM1, CLIP1, DDB1, HIPK3, TP53, ACHE, SND1, CRPPA, RXFP1, BAG1, KDM4B, CCNA1,
CSN2, H2AX, CDCA8, SLURP1, RGS14, ZNF331, TBP, CS, DDX20, LIG3, GCNT1, PPM1B, CDC42, CDC14A, FMR1, ABCC9, MNX1, ACVR1, PRAMEF9, FBXO5, GPX1, RPA2, CIC, SENP6, RNASEH1,
CPSF3, ADCY2, GCNT2, MAP2K2, EGOT, RBM4, SEC63, PCSK2, SMARCA1, POLG2, IL4, ITPR1, ACR, TFAM, MS4A3, ADH1A, CPVL, ADK, CREB3L4, IPO7, TJP1, HDAC11, MAT1A, MYO15A, SLC4A8,
BIRC6, BRD7, HLA-C, ISX, PGLYRP2, GOT1, LARGE1, YBX2, IL2, ASCL2, SRSF2, C1GALT1, SYPL1, SOX2, FUS, KDM1A, PCYT1B, GPX7, DMRTA1, H3C13, H3C14, H3C15, NPC2, TNF, PGM2,
CDK2, UGP2, LGALS1, PCSK6, SIX2, HPRT1, FBXW7, TOR1A, GCH1, STAR, KCNK3, SLC16A7, ACVR2A, PGF, XYLT2, HAND1, STRADA, DAZL, IDH2, LCT, DPP10, MCM6, RAD50, RIN1, ZAN,
H2AC14, H2AC7, H2AC12, ZFR, H2AJ, ERC1, MACROH2A2, ERVFRD-1, CTSL, IL12B, GGT2P, H2AC17, H2AB1, H2AZ2, SMARCA5, H2AB2, OTX2, H2AC11, TAF1L, OXR1, CDC34, MMP9, GATA6, SSPN, H2AC8,
H2AC4, MMP2, LIG1, GYS2, GOT2, CASP3, IFNGR2, DLK1, PCBP2, IGLL1, LRP4, HLA-E, FGF4, ERVW-1, SLC30A2, SLC2A6, POMP, GPX5, CDKAL1, INTU, MFN2, GPX4, ACAA2, ELF5, SALL4,
AP1M2, KCNQ1, MACROH2A1, PROK2, KLHL17, CBX5, SOX17, NEBL, F11R, PRKN, DEFB107B, FLT1, FGF1, GATA4, ESRRB, CTBS, CHRD, LGALS13, NOG, PSG9, NODAL, LIFR, TRO, ETS2, SMAD2,
KRT18, HLA-A, HSD11B2, GJB3, KRT7, FUT4, STAT3, LEP, FOXH1, TFAP2A, FGFR2, ACVR1B, INSL4, PLAC1, ESX1, HSD3B1, ERV3-1, NOTCH1, TIMP1, IGFBP1, WNT3A, LNPEP, SOX3, HSD17B1, FGF8,
PIGF, TBX6, ABCG2, PLAU, EGFR, PAPPA2, DLX4, DSP, HTRA4, FOXA2, TIMP2, FOXD3, CGA, GMNN, ANXA5, HLA-B, WNT1, MYOD1, SLC1A5, HBEGF, LHX1, LEFTY1, GH2, DKK1, SHH,
HIF1A, GATA2, CYP19A1, WNT11, PRL, CDKN1C, IL1B, CGB3, STARD7, LEFTY2, BMP2, FASLG, TFPI2, BYSL, CSF1R, MFSD2A, SLC38A2, CGB8, GJB5, HMX2, STS, OTX1, HOXB9, AFP, STOX1,
WNT3, HESX1, FGF5, FGF3, GH1, ID2, FOXM1, FCGRT, PAEP, FBXW8, PCDH12, SOX15, PPARG, TROAP, FGF2, RXRA, ERBB4, CGB5, CGB7, HTRA1, CCN3, UNK, EZR, PCNA, CCL14,
EVL, PRSS8, SLC38A1, LAMA1, PAPPA, SPINT1, ADAM12, OTP, PLG, NID1, CGN, LEPR, B2M, HNF4A, INHA, PRDM1, VEGFA, PITX2, ZFP42, TIMP3, MUC1, TGFB2, CSF2, CBX3, WNT6,
CDH2, FGFR1, TEAD3, HSD17B1P1, HLA-F, HCG4P11, CDH11, CDX4, CUL7, PGR, ITGB1, DAB2, DLX3, OCM2, CRIPTO, LAMC1, OCM, PROK1, KDR, CIITA, SP1, LVRN, TAP1, BMP8B, HPGD,
TCL1A, FAM3B, ESR1, IQGAP2, QRSL1, HOXB7, ACVR1C, ACTC1, SLC46A1, HOXD1, CITED2, GJA5, LRRN1, MMP14, EMILIN1, PSG5, GBX2, TBX3, CRH, GATA5, MECOM, PLIN2, RRP7A, GBX1, MMP26,
LHCGR, LRRCC1, MYF5, KLF10, AKT1, ATP1B3, TFRC, SOX1, SLC16A2, HSD17B6, TEAD4, TGFB3, HOXA1, PSG3, WDR74, DDX4, IFNA1, ENDOU, SIX3, ENPEP, H2AC20, H2AC18, H2AC19, INHBA, PSMD8,
SLC22A9, PGK1, MMP15, SLC22A11, GNRH2, CNN3, SMAD5, RBM19, HDAC1, RPL7L1, H2BC26, H2BC18, H2BC9, H2BC5, IL1A, POFUT2, H2BC1, MUC15, LRP2, KLRD1, CREB1, FURIN, FZD1, IGF1R, KLF5,
H2BC7, H2BC4, KRT8, TGIF1, ADAMTS12, JUN, ECM1, HSD11B1, JUP, NOS3, HOXA10, GPANK1, SNAI2, FRZB, NCAM1, MMP3, SLC7A1, TLE2, DUSP9, GATA3, RYBP, GDF9, NLRP7, ZNHIT2, FDX1,
TM2D3, CASP14, GDF3, BPTF, HPSE, TINAGL1, MTA3, PSG8, TMED2, HERPUD1, SERPINE1, CASP8, TFEB, PTHLH, ITGB5, CTSC, IL6, SLAIN1, AMOT, TCF4, SMAD4, SFMBT2, SLC13A4, SLC23A2, DVL2,
OOEP, ANXA2, IL11, HSPE1, FMN1, HOXD8, RLIM, DLL1, ECM2, CBARP, MRPS7, MIB1, DICER1, OXTR, ADIPOR2, TBX5, ABCB1, NOTCH2NLA, PTGES, ITGA5, CDC42EP2, NOTCH2, SLC7A5, SMARCA4, SETDB1,
BMP15, KLF2, PROKR1, RASGRF1, CSF1, ZNF35, AGTR2, TFCP2L1, MTOR, AREG, KDM6B, IRF1, NR5A1, WNT9A, KLRC1, ALX1, CHD3, RPL15, DVL3, TJP2, HOXB1, KISS1R, LILRB1, SIN3A, CTSS,
CER1, ASH1L, IGFBP3, SLCO2B1, ITGA3, SLC2A9, CDC123, GNRHR, CD46, UTF1, RPS6KA4, ATP1A4, CEACAM1, TAF7, ISCU, ITGA1, COL21A1, DPP4, ADIPOR1, ITGA6, PDGFRA, BMP1, TUBG2, HDAC9, IDO1,
BOK, PRTG, PRR15, SLC52A1, HOXB6, GJB2, SEBOX, DTX4, APOH, THBD, ADM, SULT1E1, PLET1, CTCF, MAGEB16, NR0B1, LDLRAD4, CREB3L1, FTH1, SDC2, RPL29, PPP1R13B, ID1, KIF16B, COLEC12,
SCARB1, LGALS7, PRICKLE1, CHD1, ZIC3, FOXRED1, BCL2, TERT, SRP14, SOCS3, CEP83, JAK2, FTL, SLC2A12, LRP5, ANG, MIR210, DPPA5, PZP, ROCK1P1, EIF4EBP1, ARFRP1, MAPK3, DAAM1, ECEL1,
NFE2L3, TTR, OR1J2, PCDH8, MGAT4A, MAS1, RSL1D1, CNOT1, UNC5B, SETD1B, GATAD1, CPM, SLC25A6, OCLN, FOLR3, HMOX1, L1TD1, PTGES3, MYOF, LGALS3, DENND2B, LAMB2, UQCR10, ANGPT2, DIDO1,
TEAD2, ROCK2, HGFAC, PRKAA1, LAMB1, CYP1A1, FOLR1, CTNNB1, CXADR, MMP1, FZD7, PRF1, TBX2, HDAC2, PABPN1L, DTX1, ARSH, CDC42SE1, RIPOR2, PLK4, MCM7, SUZ12, SPP1, AANAT, MKI67,
PEG10, TPBG, ZNF84, SLC2A8, CLIC3, AHNAK, ANGPT1, CSHL1, TLR2, MET, HOXC9, LYPD1, ATG4A, CCN1, KHDC3L, FOS, RTCB, GRB10, TCF7L1, ABCC2, OSBPL5, ZFX, FGFR4, NR3C1, AMOTL2,
DHRS3, CUBN, CNOT3, CALCRL, SLC29A2, ATP1A1, IQGAP1, MIR93, PTGS2, UNCX, SPPL2B, LAIR2, CYP26A1, PKD2, SULT2A1, ADD3, MCAM, FOXK2, PALLD, CUL4B, CDH5, ITGAV, TRIM28, SLC29A1, GDF1,
IFT25, KIF7, TRIM33, RANGAP1, PDGFB, NOBOX, HOXA3, NES, GNLY, RLN2, ZP2, CXCL14, DSCR4, CNBP, MSX1, PCSK5, KISS1, ASXL1, UBP1, FNIP2, SNRPN, ADAR, HLX, BTG4, ADAM19,
CHURC1, FGF10, CRHR2, HHEX, GCOM1, CTNNA3, CTBP1, PFDN1, MAP2K1, SLC7A2, CD36, AGTR1, SLC9A4, FOXO6, SMAD3, GINS4, BMPR1A, MSC, VNN3P, UNC5A, METRN, ENOX1, ATP7A, VCL, IRF6,
UCN, ATP2B1, GATM, CBX1, B3GAT1, LHX3, FLT4, AKAP12, FOXB1, FOXK1, MARK3, MRC1, TUBA4A, CD44, MDM2, FOXN2, KDM5B, MYC, FCGR1A, FOXN3, EFNA1, ANGPTL4, NCOA6, MAFG, TBX15,
IL11RA, SLC3A2, ITGA8, EBF4, IGF2BP3, NCLN, PPM1A, CD59, HOOK1, EEF1A1P6, ERAP1, LLGL1, PROM1, BIRC5, TCF12, TIMP4, VEGFC, CCR1, PAX2, LDLR, TFPI, AQP9, ATG4B, ERBB2, MAPKAPK2,
SCPEP1, APRT, OSR1, DYSF, KCNE5, MMP28, SLC6A6, TCEA1, MIF, IL10, SIGLEC6, PPME1, RPL4, SERPINH1, MAPK14, TLE3, CRHR1, F3, GJC1, CENPV, DAG1, SLC25A5, ITGB8, RB1, ABL2,
JAG1, IFITM3, CFC1, NCOA3, ROCK1, EPHA1, KLF8, MMP25, RAG2, FZD5, BEST2, COXFA4, COPS3, SLC19A1, CYP27B1, KDM6A, TCL1B, GJD4, HOXD4, COX7B, DSC3, PAK4, VPS52, UNC79, FAM184B,
CTSZ, ACSL6, PARG, FGF7, DSC2, IK, ASTL, ECSIT, CRIP2, NRF1, SCGB1A1, PAX6, BECN1, SLC5A1, OVOL2, NOC3L, CXCL16, AXIN1, KIF4A, TEAD1, NPAT, ICAM1, CD55, AKR1C3, KDM3A,
AURKC, FAAH, GPC3, CRIM1, MBD3, MME, AHR, RFPL1, TNFRSF1A, SPRY1, LGALS14, EEF1A1, SCARB2, IGFBP2, G6PD, IFNG, CTNNA1, HS3ST5, FNIP1, CEBPB, KDM7A, PINX1, SRC, E2F7, VWC2,
RRM2, PSG11, FOLH1, ST3GAL2, TRERF1, ZEB2, NUP133, NR2F6, PREP, OVGP1, SLC1A4, IRF9, WNT7A, DNASE1, ERCC3, RASA1, EPHB3, LILRB2, TEN1, HECTD1, RAB15, HOXB4, RAPGEF3, HOXA9, ETS1,
YWHAE, XAB2, PDLIM5, SALL1, LILRP1, DES, MT-ATP8, ITGB3, EREG, SLC30A1, NHERF1, CDX1, EDN1, RALB, TUBA1C, HERC1, SLC6A4, NKD1, KCMF1, NKD2, OPHN1, ZNF597, TTPA, PSTPIP2, ATP11A,
SLC7A3, STAU1, PRDX6, CBR1, KMT2B, WDR20, PRMT2, CNR1, MAGT1, GLIS2, PCDH11Y, UBA2, ERP44, C19orf33, CRLF1, NKX3-2, CASP9, COMMD1, BMP7, AGPAT4, SYDE1, PCDH11X, TLR4, MAP3K4, RALGDS,
ZP4, CAD, ITGA7, E2F8, CTBP2, NDN, CDT1, MDK, CTSB, KIR3DL2, SP3, EPAS1, MAP1LC3B, SPPL3, BHMT, SERPINA6, ASAP1, MSN, INHBB, MTSS1, FGFR3, INTS1, FGF9, ADM2, NDRG1,
S100G, SLC52A2, ASCL3, DHX16, AGMAT, DCN, LGALS8, LPAR1, STK24, BAK1, TRIM49, SLC2A4, GKN1, SLC40A1, MSL2, BTC, HAND2, ZP1, PAGE4, BICD1, H1-4, SDC1, SWAP70, INCENP, NFIA,
JMY, MAPK9, CXCL12, RSAD2, CASP4, SH3BP5, DMAP1, AQP8, SLC38A6, HAT1, GFPT1, M6PR, PAFAH1B3, PRMT5, REN, TUBG1, BEX2, MED13, NOVA1, VEZT, POR, POU2F1, SLC27A1, MAT2B, KRT17,
FOSL1, STAT1, PTGES2, SLCO4A1, PTGER2, FLOT1, BMPER, EN2, PTAFR, RNF187, SF1, ISG15, PSG7, PKDCC, HES3, PPP1R13L, FRS2, SLC38A4, B3GALT5, GDF11, RXRB, VANGL2, INSL3, FOLR2, NCR3,
LEF1, CNTN5, AGO2, SLC30A5, LDHB, NLRP9, VASH2, SEC22A, GDF15, RALY, CXCR4, OLFM1, LAMA2, PBXIP1, MSX2, PTGS1, MGAT4B, GYPC, ZCCHC13, POMC, PCSK4, PIBF1, ME3, SLC30A4, AAMP,
GFAP, UBE3A, AEBP2, SLC29A3, GRB2, GALNT2, EFNB2, IRF2, CUL4A, CUZD1, DNAJC27, CDC42SE2, ADA2, ICAM2, CD200, NDST2, LRRC15, NR6A1, INSL6, TUBB4B, DLL3, PTGFR, CBX6, EPOR, PSG4,
CCNE1, HGF, BEX1, WNT8A, MYOCD, ABCC1, KIF11, PTGER4, HMX3, HSD17B2, CX3CL1, COX6C, PHF3, RBBP4, AKR1B1, UCN3, SFRP4, DUSP4, SLC2A2, P4HB, PUM3, CHFR, RHOB, FOSL2, IFT172,
DYNC1LI1, DDX42, C3, UCN2, DEPTOR, NR1H2, HAS2, OLR1, CREM, TBX4, MAFF, MMP21, DLL4, SLC19A3, CREBBP, POLG, RDH13, SUDS3, THAP11, TAB1, TLN1, CD68, NT5E, NR5A2, SLC51A,
WTAP, MAPK1, NEK2, DCTD, REL, PCTP, GSK3B, KLC2, NFE2, SLPI, MMP10, BSG, CAV1, KITLG, ZIC2, TRPV6, PTH, HOXA11, TRIM40, PAGE1, GPC4, REV3L, SELL, VBP1, VHL,
RPN1, SLC6A2, TBCE, DBT, MCM10, ENG, VDR, SRSF3, POLR1D, IMMP1L, CYP11A1, ABCB5, FIGLA, WEE1, PROCR, BAHCC1, SMARCD1, PTCH1, PDCD2, LIPG, KCNJ15, SMAD6, ISG20, HMGB3, BCL2L2,
CP, IL1R2, HNF1B, FSTL3, ZFP36, PTTG1, RARG, KCNK10, PIKFYVE, TRIM61, ANKRD6, SLC6A9, NHLH1, TPT1, PAPOLA, DZIP1, CSRP1, SERPINA3, STAG3, ZFP36L1, ITGB6, CUL1, IPMK, SLC7A8, RDX,
NFIB, KNDC1, ISL1, JAG2, MAB21L1, FZD2, APEX1, CD82, MAOA, PKIB, ONECUT3, LHX6, NCR2, EFNA4, SULT2B1, LPL, PAX3, RASGEF1B, CRHBP, ITGA11, PAK6, VCAM1, DYNC1I2, HBA1, AMHR2,
H1-2, PPARA, TMOD4, NR2C2, HSP90AB1, PXDN, ABCB4, TNFAIP6, FOXP3, PPARD, GREM1, PLAT, CNOT2, TRIML1, DACT2, HBA2, PGRMC1, EIF1AX, PIGB, FOXG1, SLC16A8, TLR3, OSM, LPAR3, ELAPOR2,
CARM1, PRDX1, FGF17, UBE2A, PROKR2, FBXW2, SEPTIN12, POU3F1, GRN, TIE1, SDHA, ANAPC11, VSX1, RAMP1, WLS, SULT1C2, NUDCD2, ACE2, VIM, MESD, ARF6, MEOX2, SLC11A2, HK1, DENR,
DKKL1, RRN3, HMGN2, FABP4, COL18A1, WNT5A, NANOS2, RNASEH2A, TLR6, SPON2, MON1B, MMP23B, PTPRC, SERPINB2, CTNND1, CRB2, SMAD9, ZIC1, TSR1, RBMS1, HES1, AKR1C1, CST3, KAT2A, POU2F3,
DOCK1, ZNF85, NFIX, FOXL1, CCNH, PRPS1L1, ACVR2B, AGT, JUNB, MDH2, NDUFA13, MYL7, NCSTN, RORB, ADO, SCYL1, HRAS, BMP10, KIR2DL1, HES4, ARGFX, EIF1AY, FHL1, MXD1, THRB,
TGFBR1, NUCLEOLIN, CASP8AP2, FKBP4, NPDC1, CSF3R, SMR3A, MDH1, PCGF2, SGPL1, CCND3, HSPA8, NEO1, PRLR, HAS1, PSG6, PPIA, ANLN, MARK2, ATP6V0B, STOX2, ERBB3, TMEM11, FGL2, CCR5,
SRSF5, FZD10, RNF130, KLRK1, PKD1P6, SFRP5, PDGFRB, TGIF2, FZD8, RPS4X, ARHGEF19, CCL26, TXNRD2, MOGAT1, KLF6, TCEAL4, APLN, LOC102724852, PIGY, NDUFA1, POU3F2, KLHL2, ESR2, STAU2, LHX2,
TSPY3, TSPY10, CTSD, TFAP4, TBX20, GTF2B, USP7, TEX11, SPATA7, G2E3, BIK, NARS2, H3C6, TTLL5, VASH1, BRMS1, THRSP, ETV4, HSF1, CYP51A1, SFRP2, SLC26A4, ELL, AHCTF1, PEBP1,
PLS3, PTN, EBAG9, SELE, PFKFB3, BRMS1L, HSD3B2, ESAM, KDM8, HMGB2, ARPC4, MMP12, ATF1, WDR82, MTR, IGSF5, H3C3, H3C10, CITED1, GCAT, PDZK1, ZCCHC24, AKAP17A, H3C1, HOXC6,
RFTN2, RARA, RHD, SLC5A6, VIT, RBPJL, LAMA5, CYP2B6, PRDX2, CD34, CYTH1, LALBA, C1R, ST6GALNAC2, CCNE2, MTA2, PEX19, PCID2, MRPS2, SIX4, ARNT, CDC45, COX10, ABR, GPX3,
NCR1, TAGLN2, TNFSF10, OSBPL6, LPIN3, HPS1, CXCL8, ADAMTS1, OPN3, BEST1, WNT2, NHERF4, IL15, DACT1, YY1, BCL9L, SELENOK, NOMO1, MAP2K5, P2RY6, CHRDL1, JUND, SUPV3L1, BAIAP2, IHH,
PEX1, VAX1, CXCL6, CDK19, LYVE1, GP2, MDFIC, YY2, SIX1, FOXO4, FOXE3, GSC, MAP3K10, SLC27A4, CALCA, PLEKHH1, POLB, SCAMP4, MYL2, FOXP2, YAF2, SIAH2, CGB1, TRAC, PRRG2,
XIAP, FLNB, TERF1, CCL24, U2AF1, HEPH, DLX5, GABRB3, MGAT5, ZNF277, SYNE2, PLK1, CLDN4, IGF2BP1, SGPP1, NBL1, PFKM, HINFP, ZNF217, GHR, RHCE, TBC1D10A, RBM14, SNTG1, LHX5,
PSMC3, CDC27, PRAMEF10, SLC19A2, DIO1, EGFL7, E2F6, POMT2, RHAG, DRAM1, ITGB7, FOXF2, CCR4, PCDH18, AHCY, CAMSAP2, CCL16, FOXI1, ANKRD37, SENP1, BHLHA15, NPM1, SNW1, CCL2, MAPKAPK5,
CHCHD2, NKX2-1, DUSP23, MSL3, BCL2L13, FERMT2, F8, KHDRBS1, MTNR1A, THRA, CD160, CCN2, H2AC16, ACOD1, NASP, LIMK1, PARP1, PBX1, KIF20A, DIO3, MTHFD1, SKI, CKS2, SMAD7, SPAG11A,
TRIM60, RBM3, LOXL2, TENM1, LCN8, PHF7, S1PR1, LTF, HSP90B1, NANOS3, CAPN6, KLC3, BCL9, TRIM4, FOXO3, SETD2, INPP5B, PRP4K, ATRX, RHOU, RHOBTB2, MMP11, EIF2S3, ST3GAL5, SPAG17,
NFKB1, STAT5A, PKD1, TLK1, NF1, CDKN2A, SPAG11B, XYLT1, CEBPE, DUSP5, ANO1, ODC1, RMDN3, ADA, LY6G6C, FGF11, GSN, KLK1, CD209, HLA-DRB1, KDELR1, TMPRSS13, ENTPD5, HIVEP1, TADA1,
ITGA2, ZNF830, IFNAR1, UBTF, STK4, PSMA1, MPG, ALAS2, ELAPOR1, MYF6, MPEG1, HFE, ALCAM, ACSL5, FTHL17, ACSM3, CHKB, HSPB1, CCNA2, HP, AKT2, UHRF1, MOSPD2, EBI3, PFKP,
IMPDH2, SIAE, FGR, ARID4B, POMT1, HSPD1, STRN3, BOC, SLC28A2, LAPTM4A, TYRO3, TMSB10, MAP4K5, HPR, FSHR, BEND3, USP1, KDM5D, WNT8B, PAX8, PARD3, PSAT1, PRDX5, DNM2, MEX3B,
WASH7P, EPHB4, MPL, NKIRAS1, MMP24, PRKD3, ALKBH1, FAM53B, FANK1, SMARCA2, WASHC1, RFC2, HSF2, A1CF, CDKN1A, MYL6, IPO13, TEF, NCF2, GPLD1, MGAM, FOXR1, CENPC, THY1, WASH6P,
VAV1, NEDD8, STRBP, HSPA5, PKIA, PHYH, BSPRY, ZNF699, PSG2, CRCP, RIPPLY3, PFKFB2, RBM24, SDC4, PRSS12, PSENEN, CYP24A1, NSG2, FGF22, RPSA, RAG1, SETD1A, SH3GL1, SLC23A1, FLOT2,
PKD1L1, TRIM47, MFF, SLC2A14, FUT1, MELK, YWHAZ, ZFYVE1, MRAS, NDST1, RECQL5, NOX5, NEUROD2, PFKL, HYAL2, KLF7, ABCG4, NR2F2, AKT3, SMO, TSLP, PRNP, CORIN, RSU1, MCF2,
ITGA4, GADD45B, FBLN5, HNRNPK, RALA, SCAI, GSX1, IGFBP7, PDCD2L, VGLL1, NCOA1, H1-5, AK6, SBDS, AMH, SLC39A8, SLC25A1, BMP3, PLXNB1, FABP3, EPHA4, MIR17, SLCO1B1, DMRTA2, TUBB2A,
TAF10, ASB2, CXCL10, IGFBP5, WDFY1, DSG1, ATG9B, TAPBP, EDNRA, TOB1, CD274, INA, SEM1, WWTR1, HEY1, NFIC, EMP2, IFNGR1, ZKSCAN7, SCARA5, FEZF1, FGF14, VGLL4, CCR3, UPF1,
G6PC1, PLAUR, NANP, IMMT, GUSB, TJP3, IL3, PITPNB, DMRT1, CXCR1, DIAPH2, IGSF3, GANC, SIRT1, ADORA2B, EVX2, PBX4, MEF2A, LDHC, DDX3Y, ICAM5, POU1F1, SLK, SHC4, CEBPZ,
CCND1, UQCRFS1, LGMN, RIPK4, VAX2, AR, AGPAT2, CRYBA4, KCNK2, OSTM1, SPAG6, AMELY, AFG2A, ILF3, IFNA21, MECR, WDR48, NAT10, ESRRA, FGF13, KLRC2, ZBTB4, AMELX, PINK1, SPTLC3,
LUZP6, VIP, DROSHA, RBMS2, ASPH, KLF17, SOX6, PRKCD, TBR1, ROBO4, RAB8A, SOX10, DHX9, PLA2G1B, LBX2, PSPC1, ALDH1A2, SLC16A1, WEE2, SBK1, IFNA17, MIR146A, GP1BA, MMP7, NUP50P1,
MARS1, RAC3, SOS1, ZNF503, SFRP1, GNAI2, DSPP, MIRLET7A3, F5, EEF1D, NAT14, ARHGEF11, GALNT1, H1-0, NUP50, NCF4, TDRD5, ZHX2, LZTS2, CDC14B, RGS19, KRT1, SMARCC1, BARHL2, BLVRA,
ALDH1A3, PGD, AKTIP, OTOP1, NMI, MMP16, FUT2, FCGR3A, SEPTIN5, TNFRSF9, SLC38A5, CIRBP, SLC5A5, GP5, MEX3D, ADAM8, HECW1, MSTN, PIK3C3, CCDC88C, EXT1, RLN1, NEFM, FZD9, SPSB4,
EIF4A3, MAPKAP1, TK2, MAX, MEX3C, GSC2, FEZF2, RD3, PATZ1, KIF1A, PXK, STK3, HIPK1, EVX1, ADAMTS14, DNAJB6, RFX3, ETF1, H1-3, SMURF1, PPP1R14A, DDAH2, ZNF185, PGM3, IL2RB,
HNRNPDL, ARHGEF1, TAF6, C1S, KCTD15, LST1, H1-1, ESPL1, EXOSC10, PUM1, SLC24A1, NKX1-1, OR6B2, LMO1, CTNND2, MTHFR, LIN7C, TPK1, SERPINA5, HNRNPC, PALS1, LSM4, STK26, NXN, GPT2,
GP6, PFDN4, SEMA6D, BCL2L11, UNC5D, DAXX, FRAT2, HES2, RUBCN, SPRY4, YBX1, CTDSP2, SUFU, FCGR2C, GTF3A, VPS72, PARP2, SEL1L3, IDE, DPT, MFGE8, CXXC1, UHRF2, STK38, FKBP1B,
NRG4, WNT2B, NHERF2, SSR2, SLC39A4, CELF1, ARID3A, PYDC1, SULF1, HHIP, KIF23, SHROOM2, NLRP4, MFN1, TLR1, PFKFB4, SATB2, CHEK1, APH1A, FKBP1C, KMO, MAF, IL16, PI3, CREB3L2,
ADSL, COG8, SRRM2, WNT9B, GPX2, FOXC1, SPTLC1, MYH2, COA8, PLCG1, C8G, ERP29, MYRF, GRHL3, NTF4, SLC10A6, OLIG3, KREMEN1, SUMO1, DEK, ZEB1, PTCH2, PID1, KRT4, ARID1A,
ITGB4, RFX5, THBS4, FRS3, FOXJ2, CYBB, STPG1, DDAH1, SLC7A11, ZFTRAF1, SPTLC2, GAS7, SATB1, UBR1, SEC61A1, ARTN, GTF2IRD1, DNAJC15, CLDN7, MESP1, SLC28A1, RPL5, SLC1A1, ACO2, CDK5RAP3,
H1-10, KRT16, KIR3DL3, FXR1, HMGA2, PCCB, IGHV1-2, TBX18, PXN, ST6GALNAC1, GANAB, SSX2IP, EIF5, PRC1, HMGN1, PPP1R11, AZU1, PLCB1, SERBP1, ARHGEF9, ZNF215, TAF1, EGLN3, HOXA4, LY96,
OOSP1, LIM2, LMNA, RPS4Y1, SLC6A14, AZIN1, TNC, PLAC8, ASZ1, FES, PAX1, ZXDA, HERC5, PTGER1, PER1, GYS1, DMD, CRY1, PLA2G2A, FOXN4, NDUFA5, DCPS, TLR10, PFKFB1, RP9,
GPRC5A, ARHGAP17, UNC45B, SLC39A6, SHC1, ABCB6, ALPK3, STAC, AMIGO2, SLC9A8, PTPMT1, PSMB3, ERG, DKK3, SF3B3, SLC15A4, UBA52, CCNF, IL22RA1, PSMB5, ACSL4, SLC39A3, ARL8B, NUDC, CIBAR1,
DYNC1I1, CSF2RA, SCP2, TPRG1L, B4GALT1, STRN, PPP1R16B, DHPS, MYB, GPT, MYL12B, AGL, ANAPC1, MAN1A1, WRNIP1, CLEC3A, RPL19, BNIP3, GAMT, ACKR5, SIX6, DYNLL1, SLC22A3, MSMP, MMP17,
ATG16L1, CD8B, PSMB8, GLO1, RPS28, KDM5A, BARD1, TNFRSF14, ADRA1B, RANBP1, GLYCAM1, PLEC, SOD3, CDH3, TOP1, SLC26A2, ARAF, CLDN14, SCNN1A, GNB1L, SLC5A11, TNFRSF17, LATS1, NECTIN2, LGALS7B,
CAPN8, SMARCE1, COL7A1, OSCP1, MEPE, TYR, B4GALT5, NAA10, DLX1, HSPBP1, PYCARD, CCL11, ADRA1A, PRPS1, PAICS, GADD45A, CDCA4, CA14, CDH6, CLEC2B, CDK7, GYPE, SLC1A3, VLDLR, RCOR2,
SLC13A1, SETD7, E2F3, LIPA, PLS1, CLEC10A, GPR83, MAPK8, C20orf144, LPIN1, TIMM8B, TGFBR2, TGFBRAP1, AMOTL1, SKIC2, PTPN3, RENBP, B4GALT6, WNT16, PCBP1, SHROOM4, PSMB1, HM13, SDC3, SLC7A6,
PMP22, UCHL3, TMEM67, CAMK2B, USP3, PRLH, PSMD7, DHRS9, SLC39A14, KRT84, RTF1, EPHA3, PELO, ERAP2, HHAT, EYA2, BUB3, HRC, PAG1, NKX6-2, SLC9A2, DEFA5, SPG7, RBP2, KLF15,
MCPH1, SLC44A1, DEGS2, SPZ1, NIPBL, SURF1, ENO3, SNRNP27, GSPT1, TBC1D24, PARVA, SCRIB, TTN, FUT7, MTMR3, ITPR3, L3MBTL1, CYP17A1, EMX1, IRS1, CDK9, ACD, SLC7A7, CENPF, IRAK2,
CCNG2, MID2, TBPL1, MAPK11, SNORA29, STX17, DGKA, COX6B1, METTL3, BMP8A, RAB13, C1QA, SIX5, RTKN, CHST12, AXL, UBE2Q2, HOXD3, GAB3, PPP1R8, DDN, TLE4, YAP1, RPTOR, FOXA3,
METAP1, ATP6V0A2, ZFAT, NRG3, GRID2, EVC, GNRHR2, POLR3G, GRK2, PSMA2, S1PR2, SF3A1, TRIM27, TYRP1, SRM, MARCKSL1, DDX24, PAFAH1B1, GHSR, SCD5, CA12, KIFC1, HABP2, SERPINB11, TUBB,
PAK1, DHCR7, POU3F3, IFI27, NANOS1, USH2A, TRAF4, LIF, RIPK2, SLC7A9, EGFLAM, AUH, TUB, RORA, PCYT1A, UPF3B, CETN2, NOP56, BRCA1, NRG2, CRYGS, NTN1, HOXD10, TPO, RPL12,
PTMS, FCGR2B, TLE5, NEUROD1, FKBP10, MT2A, SAA4, BLOC1S6, APOC2, TTC3, IFNW1, PPIG, HDAC4, PDGFA, AJAP1, RNF31, BIN1, HMMR, GJA4, MOB4, MAP3K20, CHRDL2, PLOD2, S100A6, PAX9,
PROM2, TSPAN1, SFN, FANCB, NUDT10, KMT2A, TACC3, SLC10A1, NOTCH4, ALAS1, RAD51, KDM3B, S100A10, KAZN, EN1, CYP1A2, MMP8, SLC43A2, ASMT, TNK1, XDH, SLC9A5, LGALS9, SRPRA, ATF7IP,
IGBP1, PRKCZ, BCKDHB, INSL5, BCO1, NOD1, FGFBP1, MUC4, SDF4, ZNF77, VDAC3, HSFY1, HSFY2, MCM2, PTPN11, ACSS2, CCL23, NGF, TNP1, PLCH2, ST3GAL1, TTK, KLRB1, BNIP2, ADRA2A,
RARB, LMO2, CTR9, GPR135, VPS39, HOXC8, PDCD1, ABCE1, CYP1B1, ELAVL2, GLIS3, ATP5F1B, XAF1, LRBA, WDR1, IDS, LLGL2, SKAP2, SRSF7, MCL1, BZW1, SLC24A3, ADAMTS3, CASP5, GLUD1,
HSD17B12, OGA, ATF2, SULT1A3, PRICKLE2, BMPR2, ADAMTS4, FRAT1, RAC1, RPL13A, MUC16, SLC35A2, RACGAP1, DBX1, RAPGEF4, PPM1K, HTRA2, ZSCAN1, CDK4, PPIB, ROBO1, STX10, RAD51D, TPM1, CADM1,
ITGB2, MYCN, CAPN1, RPS18P12, TFR2, MED28, GPC1, HS3ST3B1, PMCH, HIF3A, FAT2, RELB, RPS18, LPAR6, NAA50, CXCR3, ABCG1, DFFB, HAS3, CYBA, IFI16, PPP3R1, LIN28B, EMP1, MAT2A,
KIF17, ZBTB7B, FBN1, CFTR, RPL21, SPART, IFIH1, GLYAT, PLIN1, TXNRD1, AFF2, PCSK7, PBK, ECI1, TNKS, IL6ST, NEXN, DDX47, ANXA6, AKR7A2, BMAL1, PAOX, NR1H3, SYCP2, HTN3,
MYEF2, EMX2, MMP13, ALOX15, CDKN1B, ANKRD17, TGFBR3, ADAM22, STRA8, GNPTG, ELAVL4, PARK7, UTS2, COX7A2, TOMM20, RIC8B, ATG9A, HSPA2, SP110, FOXF1, SLC6A20, BDNF, PAX4, CD83, TNFSF13,
PTEN, ILK, PNCK, CLDN1, PKM, XPO5, KAT5, MTNR1B, ELANE, MKLN1, GHRHR, NOP10, DDHD2, PKLR, HOXB3, B3GAT3, KLF1, P4HTM, ADAMTS5, CLDN6, GZMB, RETN, VEGFB, DLX6, SKP1,
CDC25A, CA4, RBPJ, FGD1, CARD17P, GAS6, STXBP6, HES6, IL2RG, UGCG, SMURF2, FOXA1, HADHB, HMGA1, IL1R1, KRT81, UNC5C, LSS, HLA-DRB4, EGR1, GADD45GIP1, C4A, NMUR2, NFYA, HLA-DRB5,
MIER1, HORMAD1, USP36, LDB1, SLC17A5, INSM1, BCCIP, TK1, GC, ANGPTL6, PPIC, GRIP1, CLU, LDHAL6A, CREBZF, EPHA2, SEPSECS, TBK1, TRIM46, CASP2, SLC14A2, CD8A, IGFBP4, SLC6A19, CTCFL,
MKNK1, OSGEP, CCL4, SLC6A7, DKK2, SLCO1B3, TNFRSF1B, MIR203A, GTF2I, SLC2A11, S100A8, BRINP3, MYH9, SAMSN1, MYH6, CXCR6, CPD, GSK3A, COL13A1, NKG7, NFATC1, PTGIR, MAP2K3, LRRTM3, IARS1
